Organism: Homo sapiens
Source: ChEA3 tissue library, ovary
Content: genes co-expressed with the factor in samples of this tissue

Co-expressed genes (300):
ZNF627 ZNF506 YIPF4 MTND2P20 MTCYBP15 KANSL1L RIMBP3 ZNF791 ZNF558 CLN5 ACTR3BP2 CTA-369K23.1 ARMC10 MPTX1 CCNT2P1 KIAA1328 KLRD1 RP11-59E19.3 PPP1R26P3 RP11-189G24.2 MTND5P29 MTND2P18 PABPC1P12 RPAP2 AC005086.3
ZNF681 NDUFB1 MTND5P17 BLOC1S6 CTB-159G17.4 HBP1 RP11-68D16.2 MTND4P1 SPATA31E2P KLHL24 NOPCHAP1 RP11-417J1.3 ASB3 MTND2P22 ZNF844 FAM228B NRSN1 INTU NEFMP1 MIPOL1 TMEM106B MTND5P23 MTND6P25 ZNF26 ZNF440
MTND2P4 CYP4F9P ZBTB8A AC062016.2 SCAI PDE12 GLRX5 IGHVIII-13-1 PPEF2 AGO3 MTCO1P49 C12orf76 ADAMTSL3 ZNF562 ZBTB44 ATP9B MTCO3P39 MTND2P19 CARF CFAP69 CDKL5 IGHVII-30-43 CCDC125 PLCG2 MTND2P33
RP11-814E24.1 WDPCP MYLK3 EIF4BP4 MTND6P20 CCDC122 NAB1 OR51P1P PCMTD1 ASTN2 NECTIN4-AS1 MAB21L3 MTCYBP20 APOL4 MTND6P15 RP11-1E11.2 STK33 SGO1P2 MRPL42 ZNF426 RP11-1217F2.18 AC018717.2 AL691477.1 AC144838.2 OR4K16P
AC093826.1 RASEF ZNF623 MTND1P24 HOPX NUPR1 CHP2 HNF4GP1 ZNF519 MTND2P7 AC007347.1 FRK PCDHA4 SLC35E3 RP11-1217F2.17 FSIP2 MED15P7 ABCC9 HNRNPA1P54 FMO10P AL596220.1 SACK1A MTND6P2 AC092933.4 ZNF100
ARPC5 MTCO2P7 AHR NEGR1 GPALPP1 CBX1P5 ZNF561 RP11-234B24.5 MTND5P24 DPPA4 CFAP53P1 MTCYBP19 HDGFL1 TIA1 AC007204.3 SUGT1 SFT2D2 HELB HLA-DQA1 MTND2P13 FAM221A GSX1 ABRAXAS1 AL132640.1 RP11-124L9.2
RP11-42L13.3 RP11-255H23.2 SENP7 DPY19L4 MTND5P30 ZNF254 TBC1D8B AL353898.1 NNT STAG2 SOD2 SLC4A1APP2 REXO1L1P RP11-362I1.2 ZNF439 CTD-2557P19.4 ZNF737 GNRHR2 MTATP6P23 FZD3 L2HGDH REG1CP AC073657.1 SMAD2 ZNF43
AC005255.5 VN1R33P AC007326.1 LY75 MTCO2P6 RP11-68E19.1 CT476828.21 CT476828.5 EPB41L4A ZNF250 ZNF268 PCMTD2 AC009313.2 RP11-740C1.2 SKINT1L FAM241A ZNF354B MTND5P33 PEX1 PHB2 OPHN1 MAGT1 ADAMTS4 MORC4 OR5AP1P
MTND4P8 ING4 THAP5 MTND2P15 MTND5P18 AC010967.1 OR10C1 TMEM67 GLYCAM1 RP11-361M4.1 DUX4L19 TOGARAM2 RP11-557C9.1 SLC30A6 ALG10B DNAH14 AC090154.1 AC009060.1 HOOK3 TRIM60P13 METTL2B SLC1A6 ZC3H11D MTND1P17 ZNF322
DUX4L17 MTND6P16 RGS9 ZSCAN30 MFN1 RP11-375A20.1 MTCO1P47 PLLP MTND3P22 TCP11L2 SLAIN1 PPIP5K2 ODF2L ZNF585B RICTOR OR6R1P SLC20A1P1 ICA1L CDC27P3 TCAF2 WBP1LP6 GOLM2 AC131263.1 MTND6P10 DDHD1
EIF2AP4 ZNF445 ST6GALNAC5 SDHAF4 SPAST ZNF626 ZNF965P IGHVIII-20-2 DUX4L16 MTND6P9 PCSK5 RP11-536P16.3 MTCYBP12 AC004824.1 AC004824.2 ZNF564 RP11-360A9.3 RCN2 STK38L MTATP6P18 OR7A11P PHC3 OR7E16P TMEM165 OSBPL10
PUS7L MBOAT1 DUX4L18 ZNF280D H1-5 RP11-572P18.2 PRR13P7 CT476828.20 BMPR1A RPS7 SAMD13 GTPBP10 NDUFS1 BTBD19 UGGT2 MTCO1P48 TMEM212 CRPP1 NDUFV3 MTND6P14 SAG AC009091.1 CYB5R5 SSTR2 ZNF678

Transcription factor: ZNF124 (zinc finger protein 124)
